Transcription factor: YAP1 (Yes1 associated transcriptional regulator) (part 2 of 2)
Species: Homo sapiens
Database: TFLink, small- and large-scale evidence

Targets, continued:
MTTP, MTURN, MTX1, MTX2, MUC1, MUC12, MUL1, MUS81, MVB12A, MVD, MVK, MXD1, MXD3, MXI1, MYADM, MYBBP1A, MYBL2, MYCBP, MYCL, MYCT1, MYDGF, MYEF2, MYG1, MYH9, MYL10,
MYL12A, MYL12B, MYL5, MYL6, MYLIP, MYLK, MYLK3, MYMK, MYO10, MYO15B, MYO19, MYO1B, MYO1C, MYO1E, MYO5A, MYO6, MYO7A, MYO9A, MYOF, MYORG, MYPOP, MYT1L, MYZAP, MZF1, MZT2A,
MZT2B, N4BP2, N4BP2L2, NAA15, NAA20, NAA25, NAA30, NAA35, NAA40, NAA50, NAAA, NAB1, NAB2, NABP1, NABP2, NACA, NACA2, NADK2, NADSYN1, NAE1, NAGA, NAGK, NAGLU, NALF2, NANOS3,
NAP1L4, NAPEPLD, NAPG, NARF, NARS1, NAT10, NAT14, NAV1, NAV2, NAV3, NAXD, NBAS, NBEAL1, NBEAL2, NBL1, NBN, NCAM2, NCAPD2, NCAPD3, NCAPG2, NCAPH2, NCBP1, NCBP2, NCBP2AS2, NCDN,
NCEH1, NCK1, NCK2, NCKAP5L, NCOA2, NCOA3, NCOA7, NCOR2, NCR3LG1, NDC80, NDE1, NDEL1, NDST3, NDUFA10, NDUFA12, NDUFA13, NDUFA2, NDUFA3, NDUFA9, NDUFAB1, NDUFAF1, NDUFAF3, NDUFAF4, NDUFAF5, NDUFAF6,
NDUFAF7, NDUFAF8, NDUFB1, NDUFB11, NDUFB2, NDUFB3, NDUFB5, NDUFB6, NDUFB7, NDUFB9, NDUFC1, NDUFC2, NDUFC2-KCTD14, NDUFS4, NDUFS7, NDUFS8, NDUFV3, NECAB3, NECAP1, NECAP2, NECTIN2, NEDD1, NEDD8, NEDD8-MDP1, NEK11,
NEK4, NEK9, NELFA, NEMF, NEMP1, NEU3, NEURL1, NEURL2, NEURL4, NEXN, NF2, NFAT5, NFATC2, NFATC2IP, NFATC3, NFATC4, NFE2L1, NFE2L2, NFIC, NFIX, NFKB2, NFKBIA, NFKBIB, NFKBID, NFKBIZ,
NFRKB, NFX1, NFXL1, NFYA, NFYC, NGRN, NHEJ1, NHERF2, NHLRC1, NHLRC2, NHLRC3, NIBAN1, NIBAN2, NIBAN3, NICN1, NICOL1, NID1, NIF3L1, NIFK, NIPA1, NIPAL1, NIPSNAP1, NIPSNAP2, NIPSNAP3B, NIT1,
NKAIN4, NKAP, NKAPD1, NKIRAS1, NKIRAS2, NKTR, NKX3-1, NLGN1, NLK, NLN, NLRP14, NLRP3, NLRX1, NME1, NME2, NME5, NME7, NME9, NMI, NMNAT1, NMRAL1, NMRK1, NMT1, NNMT, NOB1,
NOC3L, NOCT, NOD1, NOG, NOL4L, NOL7, NOL8, NOL9, NOLC1, NOM1, NOP10, NOP14, NOP16, NOP2, NOP53, NOP56, NOP58, NOP9, NOS1AP, NOSIP, NOX4, NOXA1, NPAS2, NPC1, NPHP3,
NPM3, NPPB, NPR3, NPRL2, NPY1R, NQO2, NR1D2, NR1H2, NR2C2, NR2C2AP, NR2E3, NR2F2, NR2F6, NR4A1, NR4A3, NRBP2, NRDE2, NREP, NRG1, NRG2, NRIP3, NRK, NRL, NRM, NRROS,
NRXN1, NSA2, NSD1, NSD2, NSD3, NSFL1C, NSL1, NSMCE1, NSMCE3, NSRP1, NSUN4, NSUN5, NT5C, NT5C3B, NT5DC1, NT5DC3, NT5E, NTHL1, NTMT1, NTMT2, NTN4, NTNG1, NTPCR, NTRK1, NTRK2,
NUAK1, NUB1, NUBP1, NUBP2, NUBPL, NUCB2, NUCLEOLIN, NUDC, NUDCD1, NUDCD3, NUDT1, NUDT13, NUDT16, NUDT17, NUDT19, NUDT22, NUDT3, NUDT4, NUDT4B, NUDT5, NUDT6, NUDT7, NUDT9, NUFIP1, NUFIP2,
NUMA1, NUP107, NUP133, NUP153, NUP155, NUP160, NUP188, NUP210, NUP214, NUP37, NUP42, NUP43, NUP50, NUP54, NUP62, NUP85, NUP98, NUTM1, NVL, NWD1, NXF1, NXN, NXNL2, NXPE3, NYAP1,
OAF, OAT, OAZ1, OAZ2, OBSCN-AS1, OBSL1, OCEL1, OCIAD1, ODAD2, ODAD3, ODAD4, ODAM, ODAPH, ODF2, ODF2L, ODR4, OGDH, OGFOD1, OGFOD2, OGFOD3, OGFR, OGFRL1, OGT, OLAH, OLFM2,
OLFML3, OLR1, OPA1, OPRL1, OR2F2, OR51E1, ORC3, ORC5, ORC6, ORMDL1, ORMDL2, OS9, OSBP, OSBP2, OSBPL11, OSBPL1A, OSBPL3, OSBPL6, OSBPL7, OSBPL8, OSBPL9, OSCAR, OSCP1, OSGEP, OSGIN1,
OSGIN2, OSMR, OSTF1, OTUB1, OTUD7B, OTULIN, OTX1, OXLD1, P2RX6, P3H1, P3H3, P4HA1, P4HB, P4HTM, PAAF1, PAAT, PABIR1, PABPC1, PABPC1L, PABPC4, PABPN1, PACSIN3, PAF1, PAFAH1B1, PAFAH1B2,
PAFAH1B3, PAFAH2, PAG1, PAIP1, PAK1, PAK1IP1, PAK4, PALB2, PALLD, PALS1, PAM, PAN3, PANK1, PANX1, PAPLN, PAPOLA, PAPPA, PAPSS1, PAPSS2, PARK7, PARL, PARN, PARP1, PARP14, PARP16,
PARP2, PARP8, PARP9, PARPBP, PASK, PATJ, PAX6, PAX8, PAXBP1, PAXIP1, PAXX, PBX3, PCBD2, PCBP2, PCBP4, PCCA, PCCB, PCDH10, PCDH9, PCDHA12, PCED1A, PCF11, PCGF1, PCGF5, PCID2,
PCIF1, PCLAF, PCMT1, PCMTD1, PCMTD2, PCNP, PCOLCE2, PCSK4, PCTP, PCYOX1, PCYT1A, PDAP1, PDCD10, PDCD11, PDCD1LG2, PDCD2, PDCD2L, PDCD6, PDCD6IP, PDE12, PDE2A, PDE4A, PDE4C, PDE5A, PDE6D,
PDE8A, PDGFA, PDGFRB, PDHB, PDHX, PDIA3, PDIK1L, PDK1, PDK2, PDLIM1, PDLIM5, PDPK1, PDSS1, PDSS2, PDXDC1, PDXK, PDZD11, PDZD8, PDZK1IP1, PDZRN3, PEAK1, PECR, PEG10, PELI1, PELI3,
PELP1, PEMT, PER3, PET117, PEX12, PEX13, PEX14, PEX16, PEX19, PEX3, PEX39, PEX5, PFAS, PFDN1, PFDN4, PFKFB3, PFKM, PGAM1, PGAM5, PGAP3, PGAP4, PGBD3, PGBD4, PGC, PGD,
PGGHG, PGK1, PGM1, PGM2L1, PGP, PGPEP1, PGRMC2, PGS1, PHACTR1, PHACTR2, PHACTR4, PHAF1, PHAX, PHB1, PHB2, PHF1, PHF12, PHF13, PHF19, PHF3, PHF5A, PHIP, PHKB, PHKG2, PHLDA3,
PHLDB1, PHLPP1, PHOSPHO1, PHOSPHO2, PHPT1, PHRF1, PHTF1, PI4KB, PIAS3, PICALM, PICK1, PID1, PIDD1, PIERCE2, PIEZO1, PIGB, PIGBOS1, PIGF, PIGG, PIGH, PIGK, PIGL, PIGM, PIGN, PIGO,
PIGP, PIGS, PIGT, PIGU, PIGV, PIGW, PIGX, PIH1D2, PIK3AP1, PIK3C2A, PIK3C3, PIK3IP1, PIK3R1, PIK3R2, PIK3R3, PIKFYVE, PIN1, PINK1, PIP4K2C, PIP4P1, PIP4P2, PIPOX, PISD, PITHD1, PITPNB,
PITPNM2, PJVK, PKD1L2, PKIA, PKMYT1, PKN3, PKNOX1, PKP4, PLA2G12A, PLA2G4B, PLA2R1, PLAA, PLAAT1, PLAAT3, PLAC9, PLAG1, PLAT, PLAUR, PLBD2, PLCD1, PLCD3, PLCH1, PLCL1, PLD1, PLD3,
PLEC, PLEK2, PLEKHA1, PLEKHA2, PLEKHA5, PLEKHA8, PLEKHF1, PLEKHG2, PLEKHG3, PLEKHG4, PLEKHG5, PLEKHH1, PLEKHH2, PLEKHM3, PLEKHN1, PLEKHO1, PLEKHO2, PLGRKT, PLIN3, PLK3, PLOD1, PLOD2, PLOD3, PLPBP, PLPP1,
PLPPR2, PLRG1, PLS1, PLS3, PLSCR3, PLSCR4, PLTP, PLXDC1, PLXNA4, PLXNB1, PLXNB2, PMEL, PMEPA1, PMF1, PMM2, PMP22, PMPCA, PMPCB, PMS2, PMVK, PNKD, PNN, PNO1, PNPLA2, PNPLA3,
PNPLA6, PNPLA7, PNPO, POC1A, POC1B, POC1B-GALNT4, PODNL1, POFUT1, POGK, POGLUT2, POGLUT3, POGZ, POLA2, POLB, POLD1, POLD2, POLD3, POLDIP2, POLDIP3, POLE2, POLE3, POLE4, POLG, POLG2, POLK,
POLL, POLN, POLR1A, POLR1B, POLR1C, POLR1D, POLR1F, POLR1G, POLR2A, POLR2B, POLR2C, POLR2E, POLR2G, POLR2H, POLR2I, POLR2L, POLR3A, POLR3B, POLR3C, POLR3E, POLR3F, POLR3G, POLR3GL, POLRMT, POMGNT1,
POMGNT2, POMK, POMT2, PON2, POP1, POP4, POP5, POP7, POR, POU2F3, POU6F1, PPARGC1B, PPCDC, PPCS, PPDPF, PPFIA3, PPFIBP1, PPFIBP2, PPIA, PPIB, PPIG, PPIL1, PPIL2, PPIL3, PPIL4,
PPIL6, PPIP5K2, PPM1A, PPM1B, PPM1G, PPM1L, PPM1N, PPME1, PPP1CC, PPP1R12A, PPP1R12B, PPP1R12C, PPP1R13B, PPP1R13L, PPP1R14A, PPP1R14B, PPP1R15B, PPP1R2, PPP1R21, PPP1R3D, PPP1R3E, PPP1R7, PPP1R8, PPP2CA, PPP2R1B,
PPP2R2D, PPP2R3B, PPP2R3C, PPP2R5A, PPP2R5C, PPP2R5D, PPP2R5E, PPP3CA, PPP3CC, PPP4C, PPP4R1, PPP4R2, PPP4R3A, PPP4R3B, PPP5C, PPP5D1P, PPP6C, PPP6R1, PPP6R3, PPRC1, PPT1, PPWD1, PQBP1, PRADC1, PRC1,
PRCP, PRDM10, PRDM11, PRDM2, PRDX1, PRDX2, PRDX3, PRDX6, PRELID2, PRELID3A, PREP, PREPL, PRH1, PRICKLE1, PRIM1, PRIM2, PRKAB1, PRKAB2, PRKACB, PRKAR2A, PRKCA, PRKCD, PRKCE, PRKCG, PRKCH,
PRKCI, PRKCSH, PRKCZ, PRKD1, PRKD3, PRKDC, PRKG1, PRKRA, PRMT1, PRMT2, PRMT3, PRMT5, PRMT7, PROCA1, PROKR1, PRORP, PROSER1, PROSER2, PROZ, PRPF18, PRPF19, PRPF31, PRPF39, PRPF40A, PRPS1,
PRPS2, PRPSAP1, PRPSAP2, PRR11, PRR12, PRR13, PRR14L, PRR15, PRR4, PRR5, PRR5L, PRR7, PRRC1, PRRC2B, PRRG2, PRRG4, PRRT2, PRSS16, PRSS22, PRTG, PRXL2B, PSAP, PSCA, PSEN1, PSMA3,
PSMA4, PSMB4, PSMB6, PSMB7, PSMB8, PSMB9, PSMC1, PSMC2, PSMC3, PSMC4, PSMC5, PSMD1, PSMD10, PSMD11, PSMD12, PSMD14, PSMD2, PSMD3, PSMD5, PSMD6, PSMD7, PSMD9, PSME1, PSME2, PSME3,
PSME3IP1, PSME4, PSMG2, PSMG3, PSMG4, PSPH, PSRC1, PSTK, PTBP2, PTBP3, PTCD1, PTCD2, PTCD3, PTCH1, PTCH2, PTEN, PTGER2, PTGES3L, PTGFR, PTGFRN, PTGIS, PTGR2, PTGS2, PTH1R, PTHLH,
PTK2B, PTK6, PTK7, PTMA, PTOV1, PTP4A1, PTP4A2, PTPA, PTPDC1, PTPN1, PTPN12, PTPN14, PTPN18, PTPN21, PTPN23, PTPN4, PTPRA, PTPRB, PTPRF, PTPRG, PTPRH, PTPRJ, PTPRK, PTPRS, PTRH1,
PTRHD1, PTS, PTTG1, PUF60, PUM1, PUM2, PUM3, PURA, PURG, PUS7L, PWP1, PWWP2A, PXDC1, PXT1, PXYLP1, PYCR1, PYCR2, PYCR3, PYGO2, PYROXD2, QARS1, QDPR, QNG1, QPCTL, QPRT,
QRICH1, QSOX1, QTRT1, QTRT2, R3HCC1, R3HCC1L, R3HDM4, RAB11A, RAB11B, RAB11FIP2, RAB11FIP3, RAB11FIP5, RAB12, RAB14, RAB15, RAB17, RAB18, RAB22A, RAB23, RAB27A, RAB28, RAB29, RAB2A, RAB33B, RAB34,
RAB35, RAB3D, RAB3GAP2, RAB3IP, RAB40B, RAB4B, RAB5A, RAB5B, RAB9A, RABEP2, RABEPK, RABGAP1, RABGEF1, RABIF, RAC1, RAC3, RACGAP1, RAD17, RAD18, RAD23A, RAD23B, RAD50, RAD51, RAD51AP1, RAD51B,
RAD51C, RAD51D, RAD52, RAD54L, RAD9A, RAD9B, RAE1, RAET1G, RAF1, RAG1, RAI1, RAI14, RALB, RALBP1, RALGAPA2, RALGAPB, RAMAC, RAN, RANBP10, RANBP17, RANBP2, RANBP9, RANGRF, RAP1A, RAP1GAP2,
RAP2A, RAP2B, RAPGEF2, RAPGEF3, RAPGEF6, RAPH1, RARA, RARS1, RARS2, RASA1, RASA2, RASD1, RASGRP2, RASGRP4, RASL11A, RASSF2, RASSF4, RASSF7, RB1, RBBP5, RBBP8, RBBP9, RBCK1, RBFA, RBFOX2,
RBIS, RBKS, RBL1, RBL2, RBM10, RBM12, RBM12B, RBM14, RBM15, RBM15B, RBM17, RBM19, RBM20, RBM22, RBM24, RBM25, RBM27, RBM28, RBM33, RBM34, RBM38, RBM39, RBM4, RBM42, RBM45,
RBM47, RBM5, RBM6, RBM7, RBMS1, RBMXL1, RBP2, RBSN, RC3H2, RCAN1, RCBTB1, RCC1, RCC1L, RCCD1, RCN1, RCN3, RCOR1, RCSD1, RDH10, RDH13, RDH14, RDM1, RECQL, RECQL4, REEP5,
REEP6, REL, RELL1, REPIN1, REPS1, RER1, RERE, RERGL, RESF1, RET, RETSAT, REXO1, REXO2, REXO4, REXO5, RFC1, RFC2, RFC4, RFESD, RFK, RFLNA, RFWD3, RFX1, RFX3, RFX5,
RFXANK, RGL1, RGL2, RGMA, RGS10, RGS12, RGS16, RGS17, RGS2, RGS20, RGS3, RGS5, RGS9, RGS9BP, RHBDD1, RHBDD3, RHBDF1, RHCE, RHCG, RHEB, RHEBL1, RHOBTB2, RHOBTB3, RHOD, RHOF,
RHOG, RHOQ, RHOT2, RIC8B, RICTOR, RIDA, RIF1, RILP, RIMKLB, RIN1, RIN3, RINT1, RIOK1, RIOK3, RIOX1, RIPK2, RIPOR1, RIT1, RITA1, RMC1, RMDN1, RMDN2, RMND1, RMND5B, RNASE4,
RNASEH1, RNASEH2A, RNASEK, RNASEK-C17orf49, RNF10, RNF111, RNF115, RNF126, RNF128, RNF13, RNF141, RNF144B, RNF145, RNF151, RNF152, RNF157, RNF167, RNF181, RNF182, RNF187, RNF19A, RNF19B, RNF2, RNF20, RNF207,
RNF215, RNF216, RNF217, RNF220, RNF227, RNF25, RNF31, RNF32, RNF34, RNF38, RNF4, RNF40, RNF41, RNF43, RNF44, RNF6, RNF8, RNFT1, RNGTT, RNH1, RNLS, RNMT, RNPEP, RNPS1, RO60,
ROBO1, ROBO3, ROBO4, ROCK1, ROCK2, ROGDI, ROR1, RP9, RPA2, RPA3, RPAP2, RPF2, RPGR, RPGRIP1L, RPIA, RPL10, RPL10A, RPL11, RPL13, RPL15, RPL18, RPL18A, RPL19, RPL22L1, RPL23,
RPL23A, RPL24, RPL26, RPL27, RPL28, RPL29, RPL3, RPL31, RPL32, RPL36, RPL36A, RPL36A-HNRNPH2, RPL37, RPL38, RPL6, RPL7A, RPL7L1, RPL9, RPLP0, RPLP2, RPN1, RPP14, RPP30, RPP38, RPP40,
RPRD2, RPS12, RPS13, RPS14, RPS18, RPS19, RPS19BP1, RPS2, RPS20, RPS21, RPS23, RPS25, RPS26, RPS29, RPS3, RPS3A, RPS5, RPS6, RPS6KA4, RPS6KB2, RPS6KC1, RPS7, RPS8, RPTOR, RPUSD1,
RPUSD4, RRAD, RRAS, RRAS2, RRBP1, RREB1, RRM1, RRM2B, RRP12, RRP15, RRP7A, RRP8, RSAD1, RSBN1L, RSL1D1, RSL24D1, RSPH14, RSPRY1, RSRC2, RSRP1, RTCA, RTEL1-TNFRSF6B, RTF2, RTL10, RTN1,
RTN2, RTN3, RTN4, RTRAF, RTTN, RUBCN, RUFY1, RUNDC1, RUNX1, RUNX1T1, RUNX2, RUSC1, RUSC2, RWDD1, RWDD4, RXFP1, RXRA, RXRB, S100A1, S100A11, S100A16, S100A2, S100A6, SAAL1, SAC3D1,
SACK1A, SACK1G, SACK1H, SACM1L, SALL4, SAMD12, SAMD13, SAMD15, SAMD4A, SAMD4B, SANBR, SAP130, SAP30L, SAR1B, SARAF, SARNP, SARS1, SARS2, SART3, SASS6, SAT2, SATB2, SAV1, SC5D, SCAF1,
SCAF11, SCAMP1, SCAMP2, SCAMP3, SCAMP4, SCAPER, SCARB2, SCD, SCFD1, SCGB2B2, SCIN, SCLT1, SCLY, SCN1B, SCN4B, SCNM1, SCNN1A, SCO1, SCOC, SCPEP1, SCRIB, SCRN2, SCRN3, SCYGR2, SCYL1,
SDAD1, SDC2, SDCCAG8, SDE2, SDF2, SDHAF1, SDHAF2, SDHAF3, SDHD, SDR42E1, SDSL, SEC11C, SEC13, SEC14L1, SEC14L2, SEC22A, SEC22B, SEC22C, SEC23B, SEC23IP, SEC24A, SEC24C, SEC31B, SEC61B, SEC61G,
SEC62, SEC63, SECISBP2, SECISBP2L, SECTM1, SEH1L, SEL1L2, SELENOH, SELENOI, SELENOO, SELENOS, SELENOW, SEMA3B, SEMA3D, SEMA4A, SEMA4B, SEMA4C, SEMA4G, SEMA5A, SEMA6C, SENP1, SENP3, SENP6, SEPHS1, SEPSECS,
SEPTIN11, SEPTIN9, SERAC1, SERBP1, SERF2, SERINC2, SERINC5, SERP1, SERPINB1, SERPINB6, SERPINB8, SERPINF1, SERPINH1, SERPINI1, SERTAD1, SERTAD2, SERTAD3, SESN1, SESN2, SET, SETD1A, SETD1B, SETD3, SETD5, SETD7,
SETD9, SETDB1, SETDB2, SETX, SF3A1, SF3A2, SF3A3, SF3B1, SF3B4, SF3B5, SF3B6, SFI1, SFMBT1, SFPQ, SFSWAP, SFT2D3, SFXN2, SFXN4, SGCB, SGK1, SGK2, SGK3, SGMS2, SGSM2, SGTB,
SH2B1, SH2D3C, SH2D4A, SH2D5, SH2D7, SH3BGR, SH3BGRL2, SH3BP1, SH3BP4, SH3BP5, SH3BP5L, SH3D19, SH3GLB1, SH3RF1, SH3RF2, SH3TC1, SH3TC2, SH3YL1, SHANK2, SHARPIN, SHBG, SHC4, SHCBP1, SHFL, SHISA4,
SHISA5, SHKBP1, SHLD3, SHOC2, SHPK, SHPRH, SIAH1, SIDT2, SIGLEC1, SIGMAR1, SIK2, SIKE1, SIN3A, SINHCAF, SIPA1L1, SIPA1L3, SIRT1, SIRT4, SIRT5, SIRT6, SIX1, SIX2, SIX4, SIX5, SKA2,
SKA3, SKIC3, SKIDA1, SKIL, SKP1, SKP2, SLBP, SLC10A7, SLC11A2, SLC12A2, SLC12A4, SLC12A9, SLC15A2, SLC15A4, SLC16A1, SLC16A6, SLC17A7, SLC17A9, SLC19A3, SLC1A4, SLC1A5, SLC1A6, SLC20A1, SLC20A2, SLC22A17,
SLC22A4, SLC22A5, SLC24A1, SLC25A10, SLC25A12, SLC25A13, SLC25A16, SLC25A19, SLC25A20, SLC25A21, SLC25A22, SLC25A26, SLC25A27, SLC25A30, SLC25A32, SLC25A35, SLC25A36, SLC25A45, SLC25A5, SLC25A51, SLC25A53, SLC25A6, SLC26A11, SLC26A2, SLC26A8,
SLC27A3, SLC29A1, SLC29A2, SLC2A1, SLC2A13, SLC2A2, SLC2A3, SLC2A4, SLC2A4RG, SLC30A1, SLC30A4, SLC30A5, SLC30A6, SLC31A1, SLC31A2, SLC33A1, SLC33A2, SLC35A1, SLC35B2, SLC35B3, SLC35C1, SLC35D1, SLC35D4, SLC35E1, SLC35F6,
SLC35G2, SLC35G6, SLC35H1, SLC36A4, SLC37A3, SLC38A1, SLC38A10, SLC38A6, SLC38A7, SLC38A9, SLC39A1, SLC39A10, SLC39A13, SLC39A14, SLC39A3, SLC39A6, SLC39A7, SLC3A2, SLC43A1, SLC43A2, SLC44A1, SLC44A2, SLC45A3, SLC45A4, SLC48A1,
SLC49A3, SLC4A1AP, SLC4A3, SLC4A8, SLC50A1, SLC52A2, SLC5A3, SLC5A6, SLC60A2, SLC61A1, SLC66A2, SLC66A3, SLC67A1, SLC67A2, SLC6A15, SLC71A1, SLC7A10, SLC7A5, SLC7A6, SLC7A6OS, SLC7A7, SLC8B1, SLC9A5, SLC9A6, SLC9D1,
SLCO3A1, SLFN12, SLFN13, SLIRP, SLMAP, SLU7, SLX9, SMAD2, SMAD3, SMAD6, SMAGP, SMAP1, SMARCA4, SMARCAL1, SMARCC1, SMARCC2, SMARCD2, SMARCD3, SMC3, SMC4, SMCHD1, SMCR8, SMG1, SMG5, SMG7,
SMG8, SMG9, SMIM10L2A, SMIM10L2B, SMIM12, SMIM13, SMIM20, SMIM5, SMIM7, SMNDC1, SMO, SMPD2, SMPD4, SMU1, SMYD3, SMYD5, SNAP23, SNAP47, SNAPC2, SNAPC3, SNAPC4, SNAPC5, SNAPIN, SND1, SNF8,
SNPH, SNRNP35, SNRNP40, SNRNP48, SNRNP70, SNRPA, SNRPB, SNRPB2, SNRPC, SNRPD1, SNRPD2, SNRPE, SNRPG, SNRPN, SNTA1, SNTB1, SNTB2, SNUPN, SNX1, SNX14, SNX15, SNX16, SNX17, SNX18, SNX19,
SNX21, SNX27, SNX29, SNX31, SNX5, SNX6, SNX7, SNX8, SNX9, SOAT1, SOCS1, SOCS2, SOCS4, SOCS5, SOD2, SON, SOS1, SOS2, SOX6, SP110, SP140, SP2, SP3, SP4, SP5,
SPA17, SPACA6, SPACA9, SPAG1, SPAG16, SPAG17, SPAG4, SPAG5, SPAG8, SPAST, SPATA1, SPATA17, SPATA18, SPATA31J1, SPATA33, SPATA6, SPATA7, SPATC1L, SPATS2, SPCS2, SPDEF, SPDL1, SPEF2, SPEG, SPEN,
SPG7, SPHK2, SPICE1, SPIN1, SPINT2, SPIRE1, SPIRE2, SPMIP10, SPMIP4, SPNS1, SPNS2, SPOCK3, SPPL2A, SPPL2B, SPR, SPRED1, SPRED3, SPRING, SPRY1, SPRY2, SPRY4, SPRYD3, SPRYD7, SPSB1, SPSB3,
SPTBN1, SPTBN4, SPTLC3, SPX, SQSTM1, SRA1, SRBD1, SRCIN1, SRD5A1, SRD5A3, SREK1, SREK1IP1, SRF, SRFBP1, SRGAP3, SRI, SRM, SRP14, SRP19, SRP68, SRP72, SRPK1, SRR, SRRD, SRRM1,
SRRM5, SRRT, SRSF1, SRSF10, SRSF11, SRSF2, SRSF4, SRSF5, SRSF6, SRSF7, SRSF8, SS18, SS18L2, SSBP2, SSBP3, SSBP4, SSC4D, SSC5D, SSH3, SSNA1, SSR1, SSR2, SSR3, SSR4, SSRP1,
SSX2IP, ST13, ST3GAL4, ST6GAL1, ST6GALNAC4, ST6GALNAC6, ST7L, STAG1, STAM, STAM2, STAMBP, STAMBPL1, STARD10, STARD4, STARD7, STAT1, STAT3, STAT5B, STAT6, STAU2, STIL, STIM1, STIM2, STING1, STK10,
STK11IP, STK16, STK17A, STK17B, STK24, STK3, STK32C, STK36, STK38L, STK39, STK40, STKLD1, STMN1, STMN3, STMP1, STN1, STOML1, STOML2, STON1, STPG1, STPG2, STRA6, STRADB, STRIP2, STRN3,
STRN4, STT3A, STT3B, STX11, STX16, STX16-NPEPL1, STX17, STX4, STX5, STXBP1, STXBP2, STXBP4, STXBP5, STXBP6, STYXL1, SUB1, SUCLG1, SUDS3, SUFU, SUGCT, SUGP1, SUGP2, SULT6B1, SUMF1, SUMF2,
SUN2, SUOX, SUPT16H, SUPT20H, SUPT3H, SUPT4H1, SUPT6H, SUPT7L, SURF4, SURF6, SUSD5, SUV39H2, SV2A, SVBP, SVIL, SVIP, SVOPL, SWAP70, SWI5, SYAP1, SYCE3, SYCP2, SYDE1, SYDE2, SYF2,
SYNCRIP, SYNGAP1, SYNGR4, SYNJ1, SYNJ2, SYPL1, SYSRN, SYT12, SYT7, SYT8, SYTL2, SYVN1, SZRD1, TAB2, TACC1, TACC3, TACO1, TADA3, TAF10, TAF11, TAF12, TAF13, TAF15, TAF1C, TAF1D,
TAF4B, TAF5, TAF5L, TAF6, TAF7, TAF8, TAF9, TAFA2, TAGLN, TAGLN2, TAMM41, TANK, TAP2, TAPBPL, TAPT1, TARS1, TARS2, TAS1R1, TAS2R14, TASOR, TASP1, TATDN1, TATDN3, TAX1BP3, TBC1D13,
TBC1D14, TBC1D16, TBC1D17, TBC1D19, TBC1D22A, TBC1D22B, TBC1D23, TBC1D31, TBC1D32, TBC1D5, TBC1D7, TBC1D9, TBCA, TBCB, TBCCD1, TBCD, TBCEL, TBCK, TBK1, TBKBP1, TBL1XR1, TBL2, TBL3, TBP, TBX6,
TCAF1, TCAIM, TCEA1, TCEANC2, TCF25, TCF3, TCF4, TCF7, TCF7L1, TCF7L2, TCHP, TCP1, TCP11, TCP11L2, TCTA, TCTN1, TCTN3, TDG, TDP2, TDRD7, TEAD1, TEAD2, TEAD3, TEAD4, TECPR1,
TECPR2, TEDC1, TEDC2, TEF, TEFM, TEKTL1, TEN1, TENM3, TENM4, TENT2, TENT5A, TEP1, TEPSIN, TEX10, TEX14, TEX2, TEX22, TEX264, TEX28, TFAM, TFAP4, TFB2M, TFEB, TFIP11, TFPT,
TGFA, TGFB1I1, TGFB3, TGFBI, TGIF1, TGIF2, TGIF2-RAB5IF, TGM1, TGM2, TGOLN2, THAP1, THAP10, THAP11, THAP2, THAP4, THAP6, THAP8, THAP9, THBD, THBS1, THBS3, THBS4, THEM4, THEM6, THG1L,
THNSL1, THOC1, THOC3, THOC5, THOC6, THOC7, THRAP3, THSD4, THSD8, THUMPD2, THUMPD3, TIA1, TIGD1, TIGD2, TIGD4, TIGD5, TIMM10, TIMM10B, TIMM13, TIMM17B, TIMM21, TIMM22, TIMM29, TIMM50, TIMM8A,
TIMM9, TIMP4, TINAGL1, TINF2, TIPARP, TIPIN, TJAP1, TJP1, TK1, TK2, TLCD1, TLCD3A, TLCD3B, TLE1, TLE5, TLK1, TLN1, TLNRD1, TLX2, TM2D1, TM7SF3, TM9SF1, TM9SF2, TM9SF4, TMBIM1,
TMBIM4, TMBIM6, TMCC1, TMCC2, TMCO1, TMCO4, TMED1, TMED2, TMED8, TMED9, TMEM106A, TMEM106B, TMEM106C, TMEM11, TMEM115, TMEM116, TMEM120B, TMEM123, TMEM126A, TMEM127, TMEM128, TMEM129, TMEM147, TMEM14A, TMEM150A,
TMEM160, TMEM167B, TMEM169, TMEM170A, TMEM182, TMEM183A, TMEM184B, TMEM185B, TMEM186, TMEM200B, TMEM205, TMEM208, TMEM217, TMEM219, TMEM222, TMEM223, TMEM230, TMEM231, TMEM232, TMEM237, TMEM242, TMEM245, TMEM248, TMEM254, TMEM263,
TMEM267, TMEM268, TMEM33, TMEM38A, TMEM39A, TMEM39B, TMEM41A, TMEM41B, TMEM45A, TMEM53, TMEM59, TMEM61, TMEM62, TMEM63A, TMEM65, TMEM68, TMEM69, TMEM70, TMEM71, TMEM79, TMEM86A, TMEM87B, TMEM8B, TMEM9, TMEM91,
TMEM92, TMEM94, TMEM97, TMF1, TMIE, TMIGD3, TMOD1, TMOD3, TMPO, TMPPE, TMPRSS13, TMPRSS2, TMPRSS3, TMSB10, TMTC2, TMTC3, TMX2, TMX3, TNFAIP1, TNFAIP8, TNFSF12, TNIK, TNIP1, TNK2, TNKS2,
TNNC2, TNNI3K, TNNT2, TNPO2, TNRC18, TNRC6A, TNRC6B, TNS2, TNS3, TOB2, TOE1, TOGARAM1, TOGARAM2, TOM1, TOMM20, TOMM22, TOMM40, TOMM40L, TOMM5, TOP1MT, TOP2A, TOP2B, TOP3A, TOP3B, TOP6BL,
TOPBP1, TOPORS, TOR1A, TOR1B, TOR2A, TOR4A, TP53, TP53BP1, TP53BP2, TP53I3, TP53INP2, TPBG, TPD52L1, TPGS2, TPM4, TPMT, TPR, TPRA1, TPRG1, TPRKB, TPT1, TPX2, TRA2A, TRA2B, TRABD2A,
TRADD, TRAF1, TRAF4, TRAF6, TRAIP, TRAK1, TRAM1, TRAP1, TRAPPC11, TRAPPC12, TRAPPC13, TRAPPC14, TRAPPC2, TRAPPC2B, TRAPPC3, TRAPPC4, TRAPPC6B, TRAPPC8, TRAV40, TRBV30, TREML1, TRERF1, TRGV9, TRIAP1, TRIB1,
TRIM11, TRIM14, TRIM17, TRIM2, TRIM21, TRIM24, TRIM25, TRIM26, TRIM28, TRIM3, TRIM35, TRIM36, TRIM37, TRIM39, TRIM4, TRIM41, TRIM45, TRIM46, TRIM47, TRIM56, TRIM59, TRIM6, TRIM6-TRIM34, TRIM68, TRIM69,
TRIM7, TRIM9, TRIO, TRIP13, TRIP4, TRIP6, TRIQK, TRIT1, TRMO, TRMT1, TRMT10A, TRMT10C, TRMT11, TRMT13, TRMT44, TRMT61B, TRMU, TRNAU1AP, TRNP1, TRNT1, TRO, TROAP, TRPC3, TRPC4AP, TRPS1,
TRPT1, TRUB1, TRUB2, TSACC, TSC1, TSC2, TSC22D1, TSEN15, TSKU, TSLIG3A, TSLIG3B, TSN, TSNAX, TSNAX-DISC1, TSNAXIP1, TSPAN1, TSPAN10, TSPAN12, TSPAN13, TSPAN17, TSPAN4, TSPAN9, TSPO, TSPYL2, TSR2,
TSR3, TSSC4, TSSK3, TSSK6, TST, TSTD2, TTBK2, TTC12, TTC13, TTC14, TTC16, TTC17, TTC23, TTC23L, TTC27, TTC3, TTC31, TTC32, TTC33, TTC38, TTC39C, TTC4, TTC7A, TTC8, TTC9C,
TTK, TTLL11, TTLL12, TTLL13, TTLL7, TTLL9, TTPA, TTPAL, TUBA1A, TUBA1C, TUBB4B, TUBD1, TUBG1, TUBG2, TUBGCP2, TUBGCP3, TUBGCP5, TUBGCP6, TUFM, TULP4, TUSC1, TUT1, TUT7, TVP23B, TWF2,
TWIST2, TWNK, TWSG1, TXLNA, TXN2, TXNDC15, TXNDC17, TXNIP, TXNL1, TXNL4A, TXNL4B, TXNRD2, TYK2, TYW2, TYW5, TZMP1, U2AF2, U2SURP, UACA, UAP1, UAP1L1, UBA1, UBA3, UBA5, UBA52,
UBAC2, UBAP1, UBAP2, UBASH3B, UBC, UBE2A, UBE2C, UBE2D2, UBE2D3, UBE2D4, UBE2E1, UBE2E3, UBE2F, UBE2F-SCLY, UBE2H, UBE2K, UBE2L6, UBE2V2, UBE2W, UBE3A, UBE3B, UBE3C, UBE3D, UBE4A, UBE4B,
UBFD1, UBIAD1, UBL7, UBLCP1, UBN1, UBOX5, UBP1, UBQLN4, UBR1, UBR2, UBTD1, UBXN1, UBXN11, UBXN2A, UBXN2B, UBXN4, UBXN7, UBXN8, UCHL3, UCK1, UCKL1, UCN2, UCP2, UEVLD, UFC1,
UFD1, UFL1, UFSP2, UGGT1, UGGT2, UGP2, UHRF2, UIMC1, ULBP2, UMAD1, UMPS, UNC13D, UNC45A, UNC50, UNG, UNK, UNKL, UPF2, UPF3A, UPK3B, UPP2, UQCC1, UQCC4, UQCC6, UQCRC2,
UQCRH, UQCRHL, URB2, URGCP, URM1, UROD, UROS, USB1, USE1, USF3, USHBP1, USP1, USP10, USP20, USP22, USP3, USP30, USP31, USP32, USP33, USP39, USP4, USP40, USP42, USP44,
USP47, USP48, USP49, USP54, USP7, USP8, USPL1, UTP18, UTP23, UTP25, UTP3, UTRN, UTS2B, UVSSA, UXS1, UXT, VAMP1, VAMP4, VAMP8, VANGL1, VAPA, VAPB, VARS1, VASH1, VASH2,
VASN, VASP, VAX2, VCF1, VCL, VCP, VCPIP1, VCPKMT, VDAC1, VDAC2, VDAC3, VDR, VEPH1, VEZF1, VGLL1, VGLL3, VGLL4, VHL, VILL, VIM, VIPAS39, VKORC1L1, VMA12, VMA22, VMP1,
VOPP1, VPS13B, VPS13C, VPS13D, VPS16, VPS18, VPS25, VPS26B, VPS28, VPS29, VPS33A, VPS33B, VPS35L, VPS37A, VPS37C, VPS45, VPS50, VPS51, VPS53, VPS72, VPS8, VPS9D1, VRK1, VRK2, VRK3,
VRTN, VSIG10, VTA1, VTI1A, VTI1B, VWA3B, VWA8, VXN, WAC, WAPL, WARS1, WARS2, WASF2, WASHC2C, WASHC4, WASL, WBP11, WBP1L, WBP2, WBP4, WDCP, WDFY1, WDFY3, WDHD1, WDPCP,
WDR11, WDR18, WDR20, WDR25, WDR26, WDR27, WDR31, WDR33, WDR37, WDR4, WDR41, WDR43, WDR45B, WDR47, WDR48, WDR54, WDR55, WDR59, WDR5B, WDR6, WDR62, WDR7, WDR70, WDR73, WDR74,
WDR75, WDR76, WDR81, WDR82, WDR83, WDR83OS, WDR87, WDR89, WDR90, WDTC1, WHAMM, WIPF2, WIPI1, WLS, WNK3, WNT1, WNT10B, WNT5B, WRAP53, WSB2, WTAP, WTIP, WWC2, WWOX, WWP2,
WWTR1, XBP1, XIRP1, XKR6, XKR7, XKR9, XPA, XPC, XPNPEP3, XPO6, XPO7, XPOT, XRCC1, XRCC2, XRCC3, XRCC6, XRN2, XRRA1, XTBD1, XXYLT1, XYLT2, YAE1, YAF2, YAP1, YBEY,
YBX1, YBX2, YBX3, YEATS4, YIF1A, YIPF2, YIPF3, YIPF4, YIPF6, YJU2, YJU2B, YKT6, YLPM1, YPEL2, YPEL3, YPEL5, YRDC, YTHDC1, YTHDF1, YTHDF2, YTHDF3, YWHAE, YWHAH, YWHAQ, YY1AP1,
ZACN, ZAP70, ZAR1L, ZBED11, ZBED3, ZBED4, ZBTB14, ZBTB17, ZBTB18, ZBTB20, ZBTB26, ZBTB3, ZBTB32, ZBTB34, ZBTB35, ZBTB38, ZBTB4, ZBTB41, ZBTB43, ZBTB44, ZBTB45, ZBTB47, ZBTB6, ZBTB9, ZC2HC1A,
ZC2HC1C, ZC3H11D, ZC3H12C, ZC3H15, ZC3H6, ZC3H7A, ZC3HC1, ZCCHC14, ZCCHC17, ZCCHC24, ZCCHC4, ZCCHC7, ZCCHC8, ZCCHC9, ZCWPW1, ZDBF2, ZDHHC1, ZDHHC12, ZDHHC14, ZDHHC16, ZDHHC17, ZDHHC3, ZDHHC5, ZDHHC6, ZDHHC7,
ZDHHC8, ZEB1, ZEB2, ZFAND1, ZFAND2A, ZFAND3, ZFAND5, ZFAND6, ZFC3H1, ZFHX2, ZFHX4, ZFP1, ZFP30, ZFP36L1, ZFP62, ZFP64, ZFP69, ZFP69B, ZFP82, ZFP90, ZFPL1, ZFPM2, ZFTRAF1, ZFYVE1, ZFYVE19,
ZGPAT, ZIK1, ZKSCAN2, ZKSCAN3, ZKSCAN4, ZKSCAN5, ZKSCAN8, ZMAT2, ZMPSTE24, ZMYM3, ZMYM4, ZMYM5, ZMYM6, ZMYND10, ZMYND11, ZMYND12, ZMYND19, ZMYND8, ZNF106, ZNF121, ZNF133, ZNF134, ZNF14, ZNF140, ZNF141,
ZNF142, ZNF146, ZNF148, ZNF16, ZNF165, ZNF169, ZNF174, ZNF175, ZNF177, ZNF18, ZNF180, ZNF181, ZNF184, ZNF189, ZNF19, ZNF195, ZNF2, ZNF200, ZNF205, ZNF207, ZNF212, ZNF213, ZNF214, ZNF217, ZNF221,
ZNF222, ZNF224, ZNF227, ZNF229, ZNF233, ZNF234, ZNF239, ZNF24, ZNF248, ZNF25, ZNF256, ZNF26, ZNF260, ZNF268, ZNF274, ZNF276, ZNF281, ZNF283, ZNF292, ZNF3, ZNF302, ZNF316, ZNF317, ZNF319, ZNF32,
ZNF320, ZNF321P, ZNF324, ZNF324B, ZNF326, ZNF329, ZNF331, ZNF335, ZNF337, ZNF33B, ZNF34, ZNF341, ZNF345, ZNF346, ZNF35, ZNF350, ZNF354A, ZNF354C, ZNF367, ZNF391, ZNF394, ZNF395, ZNF396, ZNF398, ZNF407,
ZNF408, ZNF420, ZNF425, ZNF426, ZNF433, ZNF436, ZNF439, ZNF440, ZNF442, ZNF444, ZNF446, ZNF45, ZNF460, ZNF461, ZNF470, ZNF473, ZNF48, ZNF484, ZNF485, ZNF487, ZNF488, ZNF490, ZNF491, ZNF497, ZNF500,
ZNF501, ZNF507, ZNF510, ZNF511, ZNF511-PRAP1, ZNF514, ZNF524, ZNF526, ZNF527, ZNF529, ZNF530, ZNF543, ZNF544, ZNF547, ZNF548, ZNF550, ZNF554, ZNF555, ZNF557, ZNF561, ZNF562, ZNF563, ZNF564, ZNF566, ZNF568,
ZNF569, ZNF57, ZNF574, ZNF575, ZNF576, ZNF580, ZNF581, ZNF584, ZNF585B, ZNF587B, ZNF589, ZNF593, ZNF598, ZNF605, ZNF608, ZNF609, ZNF613, ZNF614, ZNF615, ZNF616, ZNF620, ZNF621, ZNF622, ZNF624, ZNF627,
ZNF638, ZNF639, ZNF644, ZNF649, ZNF664, ZNF668, ZNF670, ZNF670-ZNF695, ZNF677, ZNF684, ZNF687, ZNF688, ZNF689, ZNF69, ZNF692, ZNF696, ZNF699, ZNF701, ZNF704, ZNF706, ZNF707, ZNF708, ZNF709, ZNF71, ZNF714,
ZNF721, ZNF736, ZNF738, ZNF74, ZNF740, ZNF75A, ZNF76, ZNF763, ZNF764, ZNF77, ZNF771, ZNF773, ZNF774, ZNF778, ZNF780A, ZNF782, ZNF783, ZNF784, ZNF785, ZNF786, ZNF787, ZNF789, ZNF79, ZNF790, ZNF791,
ZNF792, ZNF8, ZNF800, ZNF804A, ZNF805, ZNF808, ZNF816, ZNF821, ZNF823, ZNF829, ZNF83, ZNF830, ZNF836, ZNF837, ZNF839, ZNF843, ZNF845, ZNF846, ZNF850, ZNF875, ZNFX1, ZNHIT1, ZNHIT2, ZNHIT3, ZNHIT6,
ZNRD2, ZPR1, ZRANB2, ZSCAN2, ZSCAN20, ZSCAN21, ZSCAN22, ZSCAN25, ZSCAN29, ZSCAN30, ZSCAN32, ZSCAN5A, ZSCAN9, ZSWIM1, ZSWIM3, ZSWIM4, ZSWIM6, ZSWIM7, ZSWIM8, ZW10, ZWINT, ZZEF1, ZZZ3
